Bone_Marrow-memory b cell
Homo sapiens, Harmonizome dataset Tabula Sapiens Gene-Cell Associations

memory b cell from bone marrow associated with CL_0000787 (Tabula Sapiens)

Set type: cell type
Association: gene-cell type associations by differential expression of gene across cell types
Measurement: gene expression by RNA-seq

Genes (100):
- EEF1G (eukaryotic translation elongation factor 1 gamma)
- CD72 (CD72 molecule)
- STAG3 (STAG3 cohesin complex component)
- CD79A (CD79a molecule)
- CD79B (CD79b molecule)
- SPIB (Spi-B transcription factor)
- HLA-DOB (major histocompatibility complex, class II, DO beta)
- PVRIG (PVR related immunoglobulin domain containing)
- SNX22 (sorting nexin 22)
- NCF1 (neutrophil cytosolic factor 1)
- BTLA (B and T lymphocyte associated)
- HVCN1 (hydrogen voltage gated channel 1)
- TTN (titin)
- CD74 (CD74 molecule)
- PRPS2 (phosphoribosyl pyrophosphate synthetase 2)
- PTPRCAP (protein tyrosine phosphatase receptor type C associated protein)
- FCRLA (Fc receptor like A)
- TPM1 (tropomyosin 1)
- PEBP4 (phosphatidylethanolamine binding protein 4)
- CLEC17A (C-type lectin domain containing 17A)
- MMP11 (matrix metallopeptidase 11)
- CD37 (CD37 molecule)
- NRL (neural retina leucine zipper)
- NREP (neuronal regeneration related protein)
- MYOM1 (myomesin 1)
- HLA-DPA1 (major histocompatibility complex, class II, DP alpha 1)
- KHK (ketohexokinase)
- AMY2B (amylase alpha 2B)
- EEF1A2 (eukaryotic translation elongation factor 1 alpha 2)
- AGMAT (agmatinase (putative))
- CUBN (cubilin)
- BANK1 (B cell scaffold protein with ankyrin repeats 1)
- CD19 (CD19 molecule)
- TXNDC5 (thioredoxin domain containing 5)
- KLK1 (kallikrein 1)
- KCNIP2 (potassium voltage-gated channel interacting protein 2)
- CSTB (cystatin B)
- RAB11FIP3 (RAB11 family interacting protein 3)
- TMEM38A (transmembrane protein 38A)
- GATM (glycine amidinotransferase)
- GHRL (ghrelin and obestatin prepropeptide)
- ACP5 (acid phosphatase 5, tartrate resistant)
- ERP27 (endoplasmic reticulum protein 27)
- HLA-DRA (major histocompatibility complex, class II, DR alpha)
- HLA-DMA (major histocompatibility complex, class II, DM alpha)
- APOA1 (apolipoprotein A1)
- CNFN (cornifelin)
- PKIA (cAMP-dependent protein kinase inhibitor alpha)
- CD52 (CD52 molecule)
- SLC25A4 (solute carrier family 25 member 4)
- CRYZ (crystallin zeta)
- MACROD2 (mono-ADP ribosylhydrolase 2)
- LAPTM4B (lysosomal protein transmembrane 4 beta)
- OBSCN (obscurin, cytoskeletal calmodulin and titin-interacting RhoGEF)
- PARP15 (poly(ADP-ribose) polymerase family member 15)
- AK4 (adenylate kinase 4)
- VPREB3 (V-set pre-B cell surrogate light chain 3)
- EMC10 (ER membrane protein complex subunit 10)
- AKR1B1 (aldo-keto reductase family 1 member B)
- MLLT11 (MLLT11 transcription factor 7 cofactor)
- PFKP (phosphofructokinase, platelet)
- TNFRSF13C (TNF receptor superfamily member 13C)
- LPCAT1 (lysophosphatidylcholine acyltransferase 1)
- RASGRF1 (Ras protein specific guanine nucleotide releasing factor 1)
- SLC16A4 (solute carrier family 16 member 4)
- LRRK2 (leucine rich repeat kinase 2)
- CLIC3 (CLIC family member 3)
- ALDH1B1 (aldehyde dehydrogenase 1 family member B1)
- PTPN6 (protein tyrosine phosphatase non-receptor type 6)
- GAPT (GRB2 binding adaptor protein, transmembrane)
- CRYL1 (crystallin lambda 1)
- PEG10 (paternally expressed 10)
- BLK (BLK proto-oncogene, Src family tyrosine kinase)
- NEB (nebulin)
- ISYNA1 (inositol-3-phosphate synthase 1)
- GCHFR (GTP cyclohydrolase I feedback regulator)
- RND2 (Rho family GTPase 2)
- SNTA1 (syntrophin alpha 1)
- PPP1R12B (protein phosphatase 1 regulatory subunit 12B)
- SLC45A3 (solute carrier family 45 member 3)
- FDX1 (ferredoxin 1)
- NKX3-1 (NK3 homeobox 1)
- MDH1 (malate dehydrogenase 1)
- HOPX (HOP homeobox)
- SPX (spexin hormone)
- TMOD1 (tropomodulin 1)
- SERPINE1 (serpin family E member 1)
- DENND5B (DENN domain containing 5B)
- PRICKLE1 (prickle planar cell polarity protein 1)
- SERPINE2 (serpin family E member 2)
- SOX12 (SRY-box transcription factor 12)
- KCNQ5 (potassium voltage-gated channel subfamily Q member 5)
- ALDH4A1 (aldehyde dehydrogenase 4 family member A1)
- LTB (lymphotoxin beta)
- FN1 (fibronectin 1)
- SC5D (sterol-C5-desaturase)
- CCDC28B (coiled-coil domain containing 28B)
- AIM2 (absent in melanoma 2)
- ECHDC3 (enoyl-CoA hydratase domain containing 3)
- DNAJC6 (DnaJ heat shock protein family (Hsp40) member C6)
